Organism: Homo sapiens
Source: Harmonizome dataset DISEASES Text-mining Gene-Disease Association Evidence Scores
Set type: disease
Association: gene-disease associations from automated text-mining of biomedical literature
Measurement: association by text-mining

Genes (103):
MXRA7, LPCAT4, SPOCK2, TRIM36, GBGT1, ESR1, HNF1B, PAEP, POLR2G, ESR2, AKR1C1, CYP19A1, PGR, GNRH1, HSD17B2, NR5A1, NTN4, WFDC2, S100A13, CYP3A7, NDUFS1, SULT1E1, AKR1C3, CCL14, RARRES1,
EBAG9, THAP3, EMILIN1, IL19, FCER1G, AKR1D1, CRIPTO, LAMA5, GPER1, GSTZ1, FSTL3, DNMT3L, PTEN, RASSF2, TP53, COL5A2, ADAM22, HSD17B1P1, FST, SRD5A1, GATA5, SLCO4A1, CYP2A13, COL4A2, TYMP,
SPINT1, NR2F2, BGN, RUNX3, AKR1C2, CRABP1, CLOCK, UGT2B7, POU5F1B, CDH1, BSG, CDC42, HOXA10, NANOG, CNN1, RHEB, DMBT1, UBA52, CA12, BAX, CD68, ARID1A, POU5F1, HMX1, RARRES2,
SULT1A1, HSD17B6, FOLR1, GNRHR, ARSH, NCOA2, BRCA1, UBB, SRD5A2, SULT2B1, IL22, NRAS, AMH, UCN, ZEB2, SERPINA6, BRCA2, CYP2A6, CYP1A1, TERT, KRAS, AXL, CXCL2, TAGLN, FSHR,
HSD11B1, MUC1, HRAS

Gene set: endometriosis of ovary
